# EIF4A2

Organism: Homo sapiens
Source: miEAA, miRTarBase mature

microRNAs (43):
- hsa-miR-300
- hsa-miR-218-5p
- hsa-let-7f-1-3p
- hsa-miR-208b-3p
- hsa-miR-106b-5p
- hsa-let-7b-3p
- hsa-let-7b-5p
- hsa-miR-21-5p
- hsa-miR-519d-3p
- hsa-miR-20b-5p
- hsa-miR-20a-5p
- hsa-miR-5583-3p
- hsa-miR-4700-5p
- hsa-miR-4666a-3p
- hsa-miR-3617-5p
- hsa-miR-499a-5p
- hsa-let-7a-3p
- hsa-miR-17-5p
- hsa-miR-331-3p
- hsa-miR-641
- hsa-miR-98-3p
- hsa-miR-3143
- hsa-miR-4796-3p
- hsa-miR-208a-3p
- hsa-miR-8089
- hsa-miR-3609
- hsa-miR-548ah-5p
- hsa-miR-183-5p
- hsa-miR-6857-5p
- hsa-miR-4450
- hsa-miR-381-3p
- hsa-miR-7849-3p
- hsa-miR-93-5p
- hsa-miR-526b-3p
- hsa-miR-19b-3p
- hsa-miR-302c-5p
- hsa-miR-4667-5p
- hsa-miR-106a-5p
- hsa-miR-590-3p
- hsa-miR-19a-3p
- hsa-miR-744-5p
- hsa-miR-543
- hsa-miR-6771-3p
